# negative regulation of long-term synaptic potentiation (GO:1900272)

Organism: Homo sapiens
Source: miEAA, GO Annotations mature

microRNAs (1):
hsa-miR-30b-5p
